Organism: Homo sapiens
Source: Enrichr library Rummagene transcription factors
Set type: gene sets mined from supplementary tables of open-access papers
Resource: https://rummagene.com/

Genes (39):
CCL3L1, CCL13, IL4, IL13, CXCL6, IL15, IL22, IL9, CCL11, TNF, IL17A, CCL4L2, CCL3, LIF, CCL18, IL5, CCL4L1, CXCL3, CCL7, IL6, CXCL2, IL27, CXCL5, VEGFA, CXCL1,
BTC, IL2, CCL5, CCL2, IL7, CCL3L3, IL10, CCL8, TNFSF13B, IL3, CXCL10, IL31, CCL4, IL18

Set: PMC10356917-41467 2023 40043 MOESM4 ESM.xlsx-Sup Fig 10m-Supplementary Fig 10M Tall Results Of 48-Plex Immune Monitoring Panel After 0 3Mg LPS IRF6
Study: PMC10356917
